Organism: Homo sapiens
Source: Harmonizome dataset Allen Brain Atlas Prenatal Human Brain Tissue Gene Expression Profiles
Set type: tissue
Association: gene-tissue associations by differential expression of gene across tissues
Measurement: gene expression by microarray

High expression (1639):
SLC7A1, OR2AK2, LINC01233, CCDC157, TFAM, FAM86JP, LOC442113, ZC3H11D, DGKH, PRKCI, UNC93B5, GNL3, TAF5L, INTS13, CCT4, NORAD, CYP2C8, EXOC4, DUSP21, ATP4B, PAXIP1-DT, OR52A1, LEMD3, CMSS1, OR2S2,
ZNF10, ZNF30, NUCKS1, CLIP1, HS6ST3, KIR2DS4, ARF4, UBE2K, HECA, SLITRK4, CYP2U1, RAPGEF6, KIAA0408, TXNL1, SDAD1, B4GALT5, OR8H2, SMIM1, TMEM168, RAD21, SRP72, PWWP3B, LANCL1, AFMID, RAB39B,
SLC22A31, RUBCN, PCDH15, ZXDA, ZBTB35, NPFFR1, PPP2R5E, PBRM1, ABRAXAS2, TAS2R4, LCE1F, ZDBF2, LOC100132306, IL4, ASNSD1, EMC1, SIGLEC6, WDR97, ESRP1, EXOC6, TRPS1, BMPR2, ZNF551, KPNA4, PPP4R3B,
ALOX15B, TRIM13, NKAPD1, NIP7, ZBTB21, TNPO1, CERS6, AMMECR1L, TMEM170B, IPO5, PADI2, MIPOL1, ORC4, AMELY, COMP, RALGPS2, LINC00588, TMEM8B, RAPGEF2, SLC45A2, ORC5, ZNF546, SLC38A1, DCSTAMP, NBPF4,
PATE3, BTN2A1, TACR1, CYP2A13, TAF7L, CEP290, ZC2HC1A, STX17, ZNF345, AMTN, GLB1L2, EIF1AX, ZNF271P, ZNF615, CCDC122, CCDC112, ZZZ3, CAMLG, TMEM35A, MBOAT2, ACBD3, TSC1, FBXO28, LMBR1, RABL3,
ANKRD12, ODF4, CCNYL1, SLC30A4, CATSPER4, OR1S2, OR4D9, RRAS2, CASS4, LOC389831, C2orf15, SPANXA1, SLC36A4, SBNO1, SOFU1, HOXB13, TXNDC17, ALDH3B2, BCL6, RAB22A, ZNF534, TASOR, HLTF, USP37, MST1R,
LOC100131564, SPANXD, SH3BP1, LOC731157, SPRR4, NMRK2, EXOC1, TBC1D28, EEF1A1P9, PDE3B, ARL17B, SKIC3, TRPM5, GOLGA6C, ADRB3, OSBP, HSDL1, BAG4, KCNA3, RRAGC, SAMD13, USF3, ANKRD30B, PUS7L, ZNF594,
REL, FGF4, AMDHD2, CDC40, LOC440934, EVI2B, ZBED8L, OR13A1, RAD50, ZNF280C, GPM6A, OR6W1P, RBM44, FAM149B1, BPNT2, ZNF280D, FAM161A, EIF3H, PGAP1, CPEB4, TRUB1, SNAPC3, LAMP3, HDAC10, PCDHGB2,
AKAP1, SLC25A36, ZNF252P-AS1, POTEA, PAH, TOR1B, LMOD2, ZFP2, COMMD6, HNRNPUL2, PRDM10, EPC2, C19orf67, ZNF165, USP2, CEMP1, FUT2, ZPR1, GPR18, NAA30, LYRM2, RRP15, RIC8B, SLCO1B7, ZDHHC19,
ERI2, GALNT10, DNAJC19, OXGR1, ATP13A3, LTA, CAMSAP2, NDUFAF7, CHODL, TBC1D32, CEP295, FMR1NB, MRPS35, AOX1, TASP1, SPRY3, RABEP1, DCUN1D5, PAFAH1B1, ARSK, SLC11A2, SLAMF1, CRHR2, ODF2L, RBAK,
PODXL, UBE4A, MAP1B, SLC39A14, FOXB2, WDCP, PHOSPHO2, GPR139, TRMT6, LOC100288929, OR52W1, UBQLN2, PNPLA5, RAET1K, OR6N1, PRKAB2, CARD18, LOC646870, CCDC7, KBTBD6, CCT2, UFM1, AASDHPPT, DNAJB14, EDEM3,
OR51S1, TMEM209, ACVR2A, EYS, SORBS1, SPI1, CDH12, LINC00239, HIF1A, ACVR1B, RPRD1A, PHOSPHO1, C21orf91, SECISBP2L, RIF1, OR1L4, GAREM1, PDCD4-AS1, RPF1, SLC22A1, LOC732272, DSEL, CASP8AP2, C9orf153, DPY19L2P3,
HEPACAM2, CYP2R1, RAB10, SCRN3, ZNF778, FAM135A, KRTAP20-3, SLC17A9, MAP3K2, ADGRD2, MCL1, BAHD1, CCR6, SEC63, SCN3A, ZNF776, ZCCHC7, SLX4IP, UNC45B, KDF1, ZFAND6, CDK19, GALNT4, PRSS47P, MYL12A,
OR5H1, SEC31B, SLC5A4, ZNF77, PLPPR4, AREL1, ZNF879, F11R, MROH1, SNX4, HCCS, UBE2N, FER1L5, JAKMIP1, SPACA7, ZNF540, TIGD1, ANKIB1, NLRP9, OR1D4, CRNN, BTBD10, HACD2, TRIM24, OCM2,
PLA2G4D, GNPTAB, GATA5, SAMTOR, SACK1E, LDHAL6A, TNFRSF10B, RUFY3, TAS2R40, RFX7, MTRF1, BBS7, EXOC3L1, ADAMDEC1, OR1D2, DYNC1LI1, KLK4, KIAA1328, KCNK2, LOC401131, RIPPLY3, FBXO34, C2orf69, POFUT1, LINC00315,
CEP70, PPIG, BRD8, ARL14EP, TBC1D27P, NOL10, F9, BFSP1, DOCK4, AARD, HSH2D, SEPTIN14, C9orf57, ACTRT1, LPGAT1, DKFZP434A062, CFAP221, LOC729222, TMEM263, NUDCD1, ARHGAP27P1, DENND10, IGF2BP2, B3GALT1, OPN4,
TFAP2D, WDR3, G3BP2, DIS3L2, ZBTB8A, MAP2, GTPBP10, RAVER2, LOC100131315, CDH20, KLHL31, DYDC1, SIGLEC12, RINT1, CFAP97, OR8H1, PRF1, FLJ13744, MAP7, CEP170, HMGN3-AS1, RELCH, ZNF25, WDR81, COL14A1,
TRAPPC11, CFHR5, HPF1, TMPRSS7, FLJ42393, YPEL5, PVR, NIPSNAP3B, CDKN2A-AS1, SPMIP4, KRT74, PPM1K, AMD1, NAP1L1, DFFB, LOC283683, MOB4, C4BPA, OR3A3, TAOK1, RWDD4, SEL1L2, EVPL, ANKRD28, UBR3,
NUTM2E, FHL5, PPP1R12A, CIBAR1P2, TMEM161B, MGC16025, DYNLT2B, SLITRK2, ABCE1, FBXO31, PLB1, ZFAT, OGT, NRDC, DEFB115, CD200, ELOVL7, GPR15, FMR1, CD55, ZNF215, ACSM2B, CRLF2, TADA2B, DBT,
ZNF248, HAPLN2, ANKRD19P, MFSD6, IFNA1, LOC100130987, TNFSF14, KRT17, GHRLOS, PRR23A, ANKRD10, ZNF79, KRTAP4-12, CLDN12, ZXDB, ZNF706, DDX3X, RBM45, LINC00472, LINC00942, TUBB1, HLCS, SLC25A45, CD24, MARCKS,
CFAP36, ZNF654, ATAD1, BMP2, SRF, RPL3L, SRP19, AGO1, IGSF3, SENP5, TCAF1, LRP12, SPATA16, FADS6, SERPINE1, EIF5, KRAS, ZNF774, UCN3, POLR1F, MGAT4C, FOXJ3, FBXO48, TTC23L, CFAP46,
PFKFB2, CPE, CNST, CCZ1B, ZNF652, TUT7, DDX50, TBCA, FBXO11, OSBPL8, ADAMTS5, SLC22A11, ALS2, DOP1A, TRIM45, USP51, DAAM1, CPLANE1, IL23A, NFYC-AS1, MTCL3, VPS13A, DRC11, RPL15, NUCB2,
MMD, ANKRD33, CREBZF, SANBR, LETM2, PARD6B, NEK1, ZNF833P, GJD4, MACF1, COL17A1, LOC100288560, ZNF731P, IGFN1, SLC4A7, PRMT9, PPM1L, FHIP2A, CLEC16A, PTBP2, CHMP2B, BCL10, ENOX2, MFN1, SLC12A3,
RTTN, KPNA3, ZNF75D, OCIAD2, PPP1R9A, HSF2, RARS1, OTUD4, APTX, LOC442517, MIR1-1HG, SLC30A9, NMBR, SMC6, GPR179, CEP57, TRNT1, CCDC91, DUSP13B, PHF6, ZNF200, USP14, STRN, CBLN4, RSAD2,
GABRP, ELK4, WDR89, RALA, RLIG1, LINC01120, DCP2, ZNF518A, PTER, ZNF570, TBCEL, TSPY1, HOXB7, SEMA6D, ZNF347, CNOT7, IP6K3, MKLN1, BECN1, MAPDA, PAPOLG, KMT5B, MEGF9, CCT8L2, RESF1,
LOC284600, DNTTIP2, THAP2, WDR75, PPM1A, DND1P1, YEATS2, HCAR2, RAB14, ASIP, PLAA, CAPN7, FUT8, UBASH3B, NRG3, LRRC8B, GSG1, TNFSF11, ARMC10P1, FBXO45, RLF, LRRTM3, LRPPRC, YES1, RTL6,
KIDINS220, TBL1XR1, NT5C3A, TACSTD2, DCK, LTV1, L3MBTL3, ZNF148, ZNF644, NANP, CACNB2, GRIA4, KSR2, TRMT10C, ZSCAN22, KLHL23, SPATA31C1, TBX21, CTDSPL2, UTP23, UBQLN1, INSYN2A, RHEX, LEFTY1, HLA-DQB2,
LEF1-AS1, LPP, DSTYK, ARPC3, TMX3, E2F3, IFT74, SRSF8, SUPT16H, FGF21, GTPBP8, BNIPL, TOMM20, ZNF699, YIPF5, LAPTM4A, NCOA7, NPY6RP, RSPH10B, GMCL2, THBS4, IL10RA, COPS2, U2SURP, FAM76A,
TOGARAM1, ADGRG3, ABHD12B, LCN1, BZW2, C6orf141, C11orf71, SAXO2, AQP10, MARK1, UGCG, MUC5AC, MTHFD2L, PLD2, KNG1, RAPH1, EXTL2, FASTKD2, RPSAP15, AVP, KLHL21, EIF3A, N4BP2L2, TEKT5, LINC00602,
WDR47, KLHL11, USP33, ADCY5, OR8D1, LRIT2, YTHDF2, SAMD8, NEK10, MSH3, FGF16, LTB4R, CFAP68, CD177, HMGCR, PICSAR, OR5M9, ZNF529, ERICH6, CFAP418, KIRREL3, GABRB3, RGL1, TYW2, METAP2,
IGKV1D-8, FUT9, PSMA3-AS1, XRN1, IL6ST, KCTD10, DDX43, ZFP90, C1QL3, TFAP2E, USP26, TMEM81, CAPN5, LYRM7, KDM4D, FGF7, ENC1, MTNR1A, ACP7, UHMK1, ENTR1P2, FAM171A2, PFDN2, ZCCHC17, ANKRD20A8P,
NUFIP2, MAGEB2, CUL5, OR6T1, TBK1, CHORDC1, IRS2, CNOT6L, MAP4K1, NAA15, KIRREL1, SSX2IP, RECQL, LYSMD3, TMPRSS15, CDC50A, TMEM260, CRIPTO3, TRIM2, CCDC181, SPATA4, RBM11, HSP90AA1, ADGRL3, ZNF567,
LOC388248, CDK15, MUC1, SLC31A2, PNPT1, GTF2E1, SLC25A14, THAP1, ANKRD26, COPS4, DCAF12L1, RADIL, ZNF674, PCDHA13, ANO3, STXBP5, ALKAL2, LOC100133211, RB1, OSBPL11, TMEM200A, CEBPZ, ATP11B, ZFP1, SLC2A14,
THAP12, HOOK1, KRT39, JAKMIP3, RAP1B, ARL9, FOXK1, TRMT10A, XCR1, UGT2A1, ECHDC1, FBXO22, KRTAP10-6, STX19, GUSBP5, SLC22A20P, CACNG3, PPA1, LOC389705, ACE2, PCGF3, KRT35, SLC16A7, CCP110, ABHD10,
MTERF1, MRPS10, IGSF23, PIGK, TCL6, SMG1P1, TFB2M, ZYG11B, QRSL1, KRTAP10-5, EPCAM, CHD9, ZNF189, HINT1, ZNF519, PIGB, LPAR3, PPP3CB, DNASE2B, FAM8A1, ZNF766, TRAPPC10, PGK2, LPIN1, PLRG1,
EID1, MOGAT3, RNF11, UBE3A, GJA3, LINC00158, AUTS2, SCAMP1, ZNF239, DHX57, GPR119, SPRY1, DYRK3, UGGT2, EIF2S1, BDKRB2, CFAP69, UBE2W, TAFA3, GPR68, IL12RB2, LRRIQ1, ACSBG2, NRP2, OR10A4,
CCDC82, CGB2, DKFZP434F142, AKIRIN1, SLC25A40, ZNF613, LIFR, FSD1L, MATR3, IRF6, FAM117B, LRIF1, CFAP206, GPBP1, AHSG, PREPL, C4orf50, ROCK2, AKAP9, PLA1A, LYST, RNF217, OR12D3, ANKRD20A12P, SESN1,
C5orf22, ARRDC3, ADGRL2, LARP1B, CR2, CTTNBP2NL, SOAT2, INTS6, TM9SF3, SLC35E3, CHCHD1, GRIN2D, OSGIN2, LHFPL6, OR52R1, UTP14C, NFRKB, KLHL29, MS4A14, ZSCAN5B, SMG1P2, ADNP2, RPL17, FBXL4, ZNF181,
SLC6A18, RHBG, G2E3, SLC6A6, ENOX1, POTEJ, SRSF11, OR14A16, GABRR3, PRKACA, ZNF844, ODF1, LINC00839, FKBP8, EFCAB5, KIF18B, FBXW2, LRP11, CFAP91, RAB5B, DHX36, VPS54, CPSF2, LLGL2, SDR42E1,
TBC1D3P5, NEXMIF, LRRC20, COX6C, EIF3M, RGPD4, SENP6, BARX1, OXT, TUBGCP5, MCF2, USP30-AS1, TRPV5, KRT14, GRB7, LINC00526, IL18R1, C1orf210, AP1AR, FBXO33, ZNF292, CPD, AP1M2, TRIQK, CFAP65,
ZKSCAN8P1, BCAT1, ALS2CL, NPEPPS, SYT14, CAPZA2, STK4, ANHX, SERPINB2, SEMA3A, LOC441666, PRAMEF12, PLEKHA5, TM6SF2, WIF1, CDS1, GAS2, HMHB1, WDR26, CLDN14, SLC35G4, NLGN4Y, SCTR, ZNF565, MUC6,
ZMYM2, KCNE2, ENTR1, DNAJC25-GNG10, CYP7B1, IL22RA1, SPAST, OR8G2P, ZNF611, ZNF84, ZNF383, MEP1A, BLOC1S6, RNF113B, ZNF596, KLHL8, HSPB6, YIPF2, EEF1E1, ANKRD20A13P, PABIR3, AIFM2, EDIL3, ASMTL-AS1, PTPRU,
GIPC2, HNRNPDL, APOC3, LINC00661, GLYATL1P4, CD37, PDHA1, LCN6, FOXE3, TBC1D17, CACNA2D1, FAM180A, C3orf62, RANBP6, CCZ1, ABL1, NCKAP1, NXNL1, HLF, TFRC, TNFRSF10A, UBXN2B, KICS2, RPS21, CYB5D1,
ZNF415, SERINC1, PURG, LARP4B, COMMD8, ZNF433, SIGLEC17P, RIPK4, KSR1, NIPAL1, ZNF566, C9orf43, TTLL2, FYTTD1, ADGRF3, LSMEM1, ALOX12P2, MMP21, DICER1, PUS3, NLK, SHC4, SPAM1, CCT5, CHMP5,
MCHR2-AS1, SYCP3, SLA2, SMARCA1, WDR12, VPS26A, PDIK1L, RBM25, ZNF606, HTR2A, DMXL2, OR6M1, SMG1, C5orf24, RIMKLB, SMOC2, ZNF547, SLC18B1, LOC157562, DLG1, ZNF28, TTC27, AMER3, EIF3J, SLC39A10,
RNF150, GIPC3, MAMSTR, IMPG2, CLSPN, OR13J1, GTF2H5, PANX1, TNNC1, PSMA6, CES5A, ZKSCAN7, BRI3BP, HOMER1, BDKRB1, RPS8, FLJ38668, NETO1, ATP7A, MTO1, ABHD13, OR51Q1, LAMC2, ZNF23, FUT1,
ZFP57, ASB10, PPP2R3C, CRBN, LY6G5C, USP25, BRWD1, SLITRK3, SIRT5, TREH, DDX1, NCBP1, HHLA2, ERCC6L2, SFPQ, SMARCA2, NANOS2, CPB1, ZNF484, UTP15, TNNT2, LOC100289230, YTHDC2, ACTL9, EVX1,
RPRD1B, MAPRE2, CCDC43, LRIG2, DDX10, TBX10, ZC3H12D, SOX14, BMPER, PRPF40A, GPX2, PHOX2B, SLC25A24, BCLAF3, KLHL2, MPC2, FGF7P6, DYNAP, SPAG17, CANX, BPIFA1, CCDC87, TENT4B, OR5D14, SOX30,
CCNO, PCF11, WDR31, DNAJC12, CENPS, CRISP2, NFX1, ZNF197, FAM167A-AS1, SNX19, SHC1, KLK6, FUT6, PAQR7, PRSS53, MAPK8IP3, MIMS1, APOB, CYP4A11, LRRC49, GIPR, DNAJC28, HSPA4L, ANKRD30BP2, ZBTB20-AS1,
WTAP, DNAJC2, YWHAQ, UEVLD, TAF11, CDC42EP3, SMARCAD1, PBDC1, GPR50, STEAP2, RAB33B, ARPC2, KRTAP1-4, GTF2F2, KRT9, KRTAP4-3, TRAM2-AS1, PIBF1, ACADL, RHOXF1, KLHL13, LMLN, AP2A1, GNA13, OR1J4,
LINC-PINT, AQP8, SPMIP10, MESP2, FUT8-AS1, LOC100132304, PLEKHF2, GCLM, CEP97, TM6SF1, UPF2, CCPG1, WFS1, ZMPSTE24, TRMT1L, BTF3L4, COPS7B, BCL2L10, CCDC6, B3GALNT1, PMS1, ERF, GP6, STARD3NL, C11orf40,
AP3M2, TAS2R41, DNM1L, PTPRQ, PRP4K, GLMN, LOC728637, ZNF274, PSMD2, CXCL1, RAB11FIP2, HTR1A, DPY19L1, ZNF302, BTBD19, YIPF6, RNF152, ARID4A, OSTM1, GPR85, ZNF366, XCL1, ALG6, OR51T1, STRBP,
TNPO2, FLJ40288, YPEL1, NDFIP2, FABP1, GALNT1, RICTOR, MZT1, SEC24A, ZNF525, ADAM33, EPM2AIP1, WDR53, CCR5, LOC284412, TIFA, EEF1A1P32, EFNA3, ZNF354B, RTL3, GRHL1, PLCB1, ZNF578, PDIA2, HTR6,
THNSL1, SPIN4, TMCC3, SMCHD1, RPAP3, SLC23A3, TMEM181, KCTD21, PLA2G12A, OR10K1, TGFA, ZBTB1, CYP26C1, SLC66A1, SETD6, TBC1D31, PHF14, ALCAM, PDK3, DSG2, SLC10A1, TPRX1, MARCHF6, RPGRIP1L, DZANK1,
TRAPPC8, ANAPC4, PLA2G2C, ANKRD13A, GALC, GALNT15, PSD3, ATG4A, KCND1, PRM2, EXOC8, MYL11, PTCH2, PPP1R13B, OR14I1, ABCA12, CXADR, HIVEP3, GCLC, WSB2, H1-8, ZP2, NFIL3, ABHD1, CDHR3,
FBXO10, DDX11L2, ASIC3, SEMG2, KLB, IFRD1, THPO, RPL31P11, ANKRD20A3P, CCDC68, SEC62, HYAL1, OPA1, REV1, SLC37A3, RBM34, LINGO4, CCDC18, MED26, OXTR, CLDN19, SARNP, COPB1, ARL6, OSCAR,
ANKRD49, NOL8, ATP5PB, POLR2B, PRRT3, REG1B, DNAJB4, LYPLA1, SLC16A10, FAM107B, ZBBX, METTL6, LOC100131943, LOC644762, TAF6, STXBP5L, LOC392145, SLC35A1, DCLK3, TM7SF3, WDR36, PRSS58, ZNF461, CETN1, ACTL7B,
GRM1, LHFPL5, SRY, SNRNP48, SLC28A1, SPMIP2, CEP78, SCN9A, RGPD1, SIM2, CCDC34, ZDHHC21, TDG, ZNF614, PTGES2-DT, DRC7, OR6Q1, ZNF518B, PPFIA1, ST6GALNAC3, SNTG2, C5orf47, SNX13, PYDC1, CCL28,
DEPP1, SPCS3, KRTAP26-1, PJA1, WNT9B, HPX, RNF145, RPS6KB1, RPS6KL1, OR2AE1, GNAI3, ZNF449, LGR5, LCA5, UGT3A1, PSMB1, OTOP2, CYP19A1, NUDT11, TAAR2, LOC400590, SEMA4F, COX7A2, KDM5D, CASC2,
ZNF800, EFL1, KCNC4, ZNF616, VPREB1, KRTAP23-1, HLA-DQB1, GGN, CNEP1R1, SLC34A1, MST1P2, MARCHF7, OR7A17, ARHGEF33, HDDC3, REM2, GPRC5A, KLLN, PKD1, AGPS, ZMYM4, ACTR6, MIOX, MYL2, OR8B2,
KRTAP4-4, SLC9A6, PCDHA8, RSBN1L, FZD1, PPIP5K2, ENPP4, CDH26, SYNJ2, PHF20, KRTAP10-2, RDH14, UPK3B, GK, BBS10, PNISR, ARL8B, EPC1, LRRC10, C12orf76, PLIN5, MYBPC3, MYADM, FAXC, TSPEAR,
PIGM, FKBP3, SPANXN2, PIGV, DEPTOR, ALLC, FAM204A, C7orf57, PDXDC1, SLC38A9, MGAT4D, LCOR, DHH, ANKRD53, DIRAS2, XCL2, FAM25C, GRIA2, TTC16, COX4I2, CASK, ARHGEF37, URB1, PRAMEF7, ZRANB2,
MACROD2, ZNF322, MIB1, CCDC169, MAP9, LOC100286895, CEP19, BID, PSMA3, ZWILCH, KPLCE, MINK1, LINC02880, KIFAP3, KRTAP19-7, CSAG3, OR5F1, LRAT, MSLNL, CEACAM19, GAL3ST2, GANAB, PLA2G2E, NUP88, TMEM240,
RAB9B, FAM220A, HSPD1, CMPK2, CELA3A, PIP4K2B, TTC22, DDX20, MAGEA2, PDE1A, RGMB, DTNBP1, SWAP70, CAPZA1, DOC2GP, SLC27A2, ALOXE3, CCDC186, IFIT5, ZNF81, PAK1IP1, FAM86DP, OR2Z1, CFAP53, GOLGA2P3Y,
SAG, H4C4, H4C3, MEIOC, COX18, LDB3, TTTY14, TMEM87B, IL19, METTL5, TINAGL1, SERINC4, ZCCHC2, DCDC1, WNT11, VN1R5, G6PC2, LOC100289060, TOMM70, MST1, ESF1, KMT2D, SPINK4, RALGAPA1, MCTS1,
N4BP2, ECPAS, ZNF311, CDADC1, ATP6V1E2, MAPK6, FAM78B, SQLE, NFKBIL1, ACSM2A, ANKRA2, AASDH, MSLN, NLGN1

Gene list: layer IIIa of caudal entorhinal cortex
